Organism: Mus musculus
Source: MSigDB 2026.2.Mm, GO molecular function

Members (18):
Akap8l Bnip3l Dmd Hnrnpk Ifi27 Mlip Narf Pkp1 Plcb1 Ppp1cc Ppp4c Prnp Shmt1 Sun1 Sun2 Syne1 Tmem201 Tor1aip1

Gene list: GOMF_LAMIN_BINDING
lamin binding
Exact source: GO:0005521
